DisGeNET Gene-Disease Associations
Organism: Homo sapiens
Source: Harmonizome
Gene-disease associations sourced from curated repositories, GWAS catalogues, animal models and the scientific literature

Florid Cemento-Osseous Dysplasia: ANO5
Long Distal Phalanx Of Finger: KIF22
  Increased length of the distal phalanx of finger. (Human Phenotype Ontology, HP_0012299)
Fetal Megacystis: ACTA2, ACTG2, FOXF1, LMOD1, MYLK
  Fetal megacystis is an abnormally enlarged bladder identified at any gestational age. (Human Phenotype Ontology, HP_0010956)
Axenfeld Syndrome: COL4A1
Ovarian Adenosarcoma: TGFB1
Peripheral Dysostosis: PDE4D, PRKAR1A
Diffuse Palmoplantar Hyperkeratosis: DSG1, RHBDF2
Acute Viral Bronchiolitis: CCL5, CX3CR1, VDR
Toxic Thyroid Adenoma: GNAS, PRKAR1A, TSHR
Toxic Diffuse Goiter: TPO, TSHR
Nonneurogenic Neurogenic Bladder Dysfunction: HPSE2
Solar Urticaria: SLC5A2
Refractory Melanoma: BRAF, PTX3
Herpes Simplex Meningitis: CXCL11
Congenital Pelviureteric Junction Obstruction: TSHZ3
Hypnotic Withdrawal: KCNJ9
Idiopathic Urethral Stricture: AVPR2
Metastasizing Leiomyoma: BCL2, BMP8B, SMUG1
Human Babesiosis: CPQ, METAP1
Female Athlete Triad Syndrome: DYRK3, IK
May-Thurner Syndrome: F5
Myxedema, Congenital: DUOX2, IGSF1, TPO, TSHR
Branchial Clefts-Congenital Disorder: SIX1
Deep Pain On Intercourse: IL15, NGF, NGFR
Complicated Pyelonephritis: SMUG1
Congenital Atrophy Of Thyroid: IGSF1
Caffeine Withdrawal: ADORA1, CASP9, TPH2
Thoracoabdominal Wall Defect: FLNA, FMN2
Acute Transient Psychotic Disorder: ANK3, BIN1, TOMM40, VSNL1
Deficiency Of Sulfatase: ARSG, GALNS, STS
